GO term: removal of superoxide radicals
Species: Macaca mulatta
Database: Gene Ontology annotations
Description: Any process, acting at the cellular level, involved in removing superoxide radicals (O2-) from a cell or organism, e.g. by conversion to dioxygen (O2) and hydrogen peroxide (H2O2).
Identifier: GO:0019430
Synonyms: cellular detoxification of superoxide radicals; removal of O2-; removal of oxygen free radicals
Parent terms: is a superoxide metabolic process; is a cellular oxidant detoxification; part of cellular response to superoxide
Aspect: biological process
Evidence codes: IBA biological aspect of ancestor; IEA electronic annotation; ISS sequence or structural similarity

Genes annotated directly (3):
- MB (myoglobin): involved in, IBA; IEA
- SOD1 (superoxide dismutase 1): involved in, IBA; IEA; ISS
- SOD3 (superoxide dismutase 3): involved in, IBA; IEA

Genes annotated directly: involved in, IEA (7):
NQO1, SOD2, PARK7, APOA4, CYGB, NOS3, MT3

Genes annotated directly: involved in, IBA (4):
A0A5F8AKU6, CCS, PRDX1, PRDX2
